PD169970
Homo sapiens, Probes & Drugs

Targets (5):
- BLK (BLK proto-oncogene, Src family tyrosine kinase): biochemical pActivity 6.23
- BTK (Bruton tyrosine kinase): covalent; biochemical pActivity 6.52; cellular pActivity 5.36
- EGFR (epidermal growth factor receptor): biochemical pActivity 7.51
- ITK (IL2 inducible T cell kinase): biochemical pActivity 5.58
- SRC (SRC proto-oncogene, non-receptor tyrosine kinase): biochemical pActivity 6.28
